# trifluoperazine

Organism: Homo sapiens
Source: DSigDB
Evidence: ChEMBL activity

Targets (10):
- CBX1 (chromobox 1): Potency 31622.8 nM
- CYP1A2 (cytochrome P450 family 1 subfamily A member 2): AC50 630.96 nM; AC50 1000.0 nM
- CYP2C19 (cytochrome P450 family 2 subfamily C member 19): Potency 12589.3 nM; AC50 12589.2 nM; Potency 1995.3 nM
- CYP2D6 (cytochrome P450 family 2 subfamily D member 6 (gene/pseudogene)): Potency 1995.3 nM; AC50 1000.0 nM; AC50 1995.26 nM; Potency 316.2 nM
- CYP3A4 (cytochrome P450 family 3 subfamily A member 4): AC50 15848.9 nM; Potency 15848.9 nM
- DRD1 (dopamine receptor D1): Potency 891.3 nM
- EHMT2 (euchromatic histone lysine methyltransferase 2): Potency 15848.9 nM; Potency 11220.2 nM
- MAPK1 (mitogen-activated protein kinase 1): Potency 25118.9 nM
- THPO (thrombopoietin): Potency 15848.9 nM
- TP53 (tumor protein p53): Potency 19952.6 nM; Potency 15848.9 nM
